SGTB
Homo sapiens, miEAA, NPInter mature

microRNAs (25):
hsa-miR-100-5p, hsa-miR-1245a, hsa-miR-125a-3p, hsa-miR-1261, hsa-miR-1291, hsa-miR-181a-2-3p, hsa-miR-1825, hsa-miR-183-3p, hsa-miR-200a-3p, hsa-miR-2052, hsa-miR-21-3p, hsa-miR-2110, hsa-miR-2115-3p, hsa-miR-26b-3p, hsa-miR-367-3p, hsa-miR-409-3p, hsa-miR-4307, hsa-miR-541-3p, hsa-miR-548c-3p, hsa-miR-548j-5p, hsa-miR-548l, hsa-miR-568, hsa-miR-630, hsa-miR-663b, hsa-miR-770-5p
